Disease: Fetal Mummification
Species: Homo sapiens
Database: DisGeNET, curated associations
UMLS: C2718076
Class: Pathologic Function

Associated genes (6):
- LPAR1 (lysophosphatidic acid receptor 1): score 0.30; CTD; 1 papers
- NFE2L2 (NFE2 like bZIP transcription factor 2): score 0.30; CTD; 1 papers
- OXT (oxytocin/neurophysin I prepropeptide): score 0.30; CTD; 1 papers
- PDGFRA (platelet derived growth factor receptor alpha): score 0.30; CTD; 1 papers
- GRHL3 (grainyhead like transcription factor 3): score 0.30; CTD; 1 papers
- RDH10 (retinol dehydrogenase 10): score 0.30; CTD; 1 papers
